Organism: Danio rerio
Source: FishEnrichr library GO Cellular Component 2018
Set type: genes annotated to a Gene Ontology cellular component

Genes (32):
- ergic2 (ERGIC and golgi 2)
- ddhd2 (DDHD domain containing 2)
- sec16b (SEC16 homolog B, endoplasmic reticulum export factor)
- si:ch211-225b10
- tmed9 (transmembrane p24 trafficking protein 9)
- tmed7 (transmembrane p24 trafficking protein 7)
- ergic3 (ERGIC and golgi 3)
- vti1b (vesicle transport through interaction with t-SNAREs 1B)
- pitpnm3 (PITPNM family member 3)
- klhl12 (kelch like family member 12)
- lman2lb (lectin, mannose binding 2 like b)
- tmed1b (transmembrane p24 trafficking protein 1b)
- sec22bb (SEC22 homolog B, vesicle trafficking protein b)
- tmed2 (transmembrane p24 trafficking protein 2)
- uso1 (USO1 vesicle transport factor)
- yif1b (Yip1 interacting factor homolog B (S. cerevisiae))
- sec22ba (SEC22 homolog B, vesicle trafficking protein a)
- lman1 (lectin, mannose binding 1)
- gosr2 (golgi SNAP receptor complex member 2)
- tmed10 (transmembrane p24 trafficking protein 10)
- tmed6 (transmembrane p24 trafficking protein 6)
- vti1a (vesicle transport through interaction with t-SNAREs 1A)
- lman2 (lectin, mannose binding 2)
- tmed5 (transmembrane p24 trafficking protein 5)
- ier3ip1 (immediate early response 3 interacting protein 1)
- si:ch211-255i20
- sec23ip (SEC23 interacting protein)
- tmed3 (transmembrane p24 trafficking protein 3)
- tex261 (testis expressed 261)
- yif1a (Yip1 interacting factor homolog A (S. cerevisiae))
- tmed1a (transmembrane p24 trafficking protein 1a)
- tmed4 (transmembrane p24 trafficking protein 4)

Set: COPII-coated ER to Golgi transport vesicle (GO:0030134)
